Organism: Mus musculus
Source: Gene Ontology annotations
Aspect: biological process
Evidence codes: IMP mutant phenotype

Genes annotated directly (1):
- Calhm6 (calcium homeostasis modulator family member 6): involved in, IMP PMID:36861806

Further genes annotated to more specific terms (7):
Il21 Gimap3 Cd96 Gimap5 Cd160 Cd226 Clnk

GO term: regulation of natural killer cell cytokine production
Any process that modulates the frequency, rate, or extent of natural killer cell cytokine production.
Identifier: GO:0002727
Synonyms: regulation of NK cell cytokine production
Parent terms: is a regulation of natural killer cell mediated immunity; is a regulation of cytokine production involved in immune response
Regulates: regulates natural killer cell cytokine production
Child terms with annotated genes: negative regulation of natural killer cell cytokine production (1); positive regulation of natural killer cell cytokine production (6)
